# Colon HDC-82 PDB:200099 HDC-82 CRC65

Organism: Homo sapiens
Source: Enrichr library ProteomicsDB 2020
Set type: proteins with high abundance in a cell line or tissue by mass spectrometry
Resource: https://www.proteomicsdb.org/

Genes (425):
RNF170, ERCC6, CLMN, MYO7B, ME1, GPX2, ERH, CYCS, GGCT, KLC4, GIPC1, AMACR, HSDL2, USP54, SACK1B, PTPRK, TJP3, TMEM164, ECHS1, EPCAM, SULT2B1, REPS2, TMEM123, ORC3, SCRIB,
SERPINB5, MYO1D, USP40, ELF3, ATP1B1, NSUN5, COBL, KIAA1191, LMO7, DDAH1, WDR45, LPCAT2, MINK1, EPC1, GTPBP10, SUCLG1, RAB25, TMSB10, CAPN5, PACS2, FBXO11, BPHL, NDEL1, TMEM168, RMDN2,
RALA, CBX8, PCMTD1, GALNT5, ATP10B, TCF7L2, NFIB, SUCLA2, PKP3, MAPRE3, NEK3, RAB20, TMEM223, MICALL2, ADAT1, TAX1BP3, ABCC3, STX3, COQ6, TNRC6C, ALKBH3, POF1B, GPATCH1, TSPAN8, MRPL12,
TIMM8A, SELENBP1, TMEM128, AUH, PLP2, AJUBA, GET1, CLIC1, PNPLA2, EPS8L2, MIMS2, PPP1R13B, CTNND1, PTRH1, LANCL2, PCDH1, AK1, VPS28, EVPL, CAB39L, ZBTB2, PGRMC1, LAMC2, DOCK6, HMGB1,
NIPSNAP2, BCOR, PRR15, ATG2A, GRHL2, PBLD, WDR13, BTD, GPSM2, COQ5, TTC19, COX4I1, ASB9, AGMAT, KIAA1217, FAT1, PLXNB1, ACOT13, PLD2, KBTBD2, KIF13B, HSPE1, BARD1, CRYL1, ACAD9,
GGH, THEM6, C1GALT1C1, PLXNA2, WIPF2, ADAP1, LMTK2, KHK, TACC2, GALK1, MTUS1, MYL6, RILP, TST, HEBP2, ST3GAL4, HIBADH, PLCD3, CTSD, GALNT12, CCDC90B, GALM, GSTT1, KLF5, FCER1G,
TPMT, CHCHD10, TBX3, EEPD1, C9orf40, SORL1, DLG1, HSD11B2, CCDC82, GIPC2, FMN1, PDYN, ZNF316, FARP2, CSPP1, CEACAM5, SEPTIN8, CLDN3, WLS, PCCB, MRPL42, CAT, CBFA2T2, STX8, C14orf119,
CTNNA1, IRS2, NKIRAS2, ST14, AHDC1, REEP3, HEPH, ATP5F1C, GLO1, TSC22D1, SFT2D3, PCCA, KIF1C, TMEM134, HTATIP2, ETHE1, ZKSCAN1, SPRYD4, CNNM4, GDAP1, CYB5R1, NEBL, PPM1L, MBOAT1, OVCA2,
TSTD1, ATP9A, DAB2IP, ARHGAP32, RALGAPB, CDC42BPG, PIK3C2B, HADHB, GLOD4, NIT2, CDH3, SFXN5, PDHA1, PLEKHA6, GALC, CKB, MYO1A, TRIM2, MET, ARL15, GTF2IRD1, FAAP100, DOCK9, CDH17, ARFIP1,
ZMIZ2, PPA2, BAG1, GDA, MICAL2, MRPL16, ZDHHC6, HADHA, SDCBP2, NGEF, ATP5F1A, MUC13, TIMM22, LARP6, SCEL, SVIL, CMAS, TACSTD2, NEO1, TPRN, MYO5B, CYP2S1, GALNT6, MYO15B, GOLM1,
ANXA11, GNE, FAM168A, DLAT, HNF4A, SREBF2, ABRACL, ITGB8, GRHPR, L2HGDH, S100A14, SNX13, OSBPL2, GPA33, TMEM59, CMTM4, TMCC3, GLB1, QPRT, GLRX5, NAXD, SDC4, CPT1A, MAPK13, HTRA1,
ABHD14B, COX5B, CHCHD1, NUDT14, CXADR, PPTC7, NDFIP2, DHRS3, TPCN1, ALDH2, EPDR1, C1orf116, FOXK1, NUDT19, NUDT8, TTC21B, MYH14, ATP8B1, SRI, PCK2, PURB, TMCC1, TUFT1, TNS3, ITGB6,
DDC, CRK, CEACAM1, ACSL5, PLS1, FABP1, ATP5MG, SNX14, SLC25A11, MOCS3, LYST, HDHD3, ACP6, NEU1, ACAD8, GALNT4, TRERF1, ABHD4, EVI5, RGL2, ATP5ME, ME3, AK3, NANS, FXYD3,
LIN7C, PAFAH1B1, EIF4A2, PARS2, HEBP1, REST, MOB2, PPP1R1B, MANSC1, ADCK5, WNK2, PLEKHA7, ENTPD6, COXFA4L3, ARHGAP18, DMAC2L, MRPL14, PFN1, KRT20, POLI, ASS1, CDH1, BKGD, BCAS1, ARRDC1,
PTRHD1, NHLRC3, RPP25, TM9SF1, RALGAPA2, POFUT1, TP53, S100A6, EPS8L3, RABIF, PHF21A, CKMT1B, CHDH, CASK, COX19, UBE2N, ZFP36L2, ZNRF2, DPP7, ANKFY1, FHIP1B, TMEM106B, MRM1, EPB41L1, PATJ,
ACAA2, PLBD1, TMEM87A, YWHAE, C6orf132, TSPAN1, CLDN4, ALDH1B1, PLCD1, TMEM120A, AIFM2, SH3RF1, ACSS2, SAV1, LGALS3, STAP2, HMGB2, TPP1, C17orf75, ZNF703, TMT1B, OGDH, EI24, TYW5, PEX13,
TEFM, MT-ND6, ANXA9, FXN, OPLAH, FERMT1, DCPS, DNAJC25, GPRC5A, PRDX5, TIMM10, SLC25A36, SAP30L, MCCC1, KDM6A, GSKIP, ALG9, MACC1, HADH, SLC67A1, LGALS4, IVD, OPA1, SOD3, SNX33
